Compound: xylometazoline
Species: Homo sapiens
Database: DSigDB
Evidence: PubChem bioassay activity

Targets (1):
- CYP2D6 (cytochrome P450 family 2 subfamily D member 6 (gene/pseudogene)): Potency 3.9811 uM; Potency 31.6228 uM
